Organism: Gallus gallus
Source: Gene Ontology annotations
Aspect: biological process
Evidence codes: IEA electronic annotation

Genes annotated directly: involved in, IEA (4):
- C1orf106 (C1orf106 homolog)
- IRF5 (interferon regulatory factor 5)
- KIT (KIT proto-oncogene, receptor tyrosine kinase)
- LAPTM5 (lysosomal protein transmembrane 5)

Further genes annotated to more specific terms (21):
TRAF6, B2M, ARID5A, DDX1, TRAF2, TBX21, SIRT1, DENND1B, CLNK, RSAD2, IL18R1, PRKCZ, NR4A3, CD74, IL1RL2, MIF, PCASP1, CD226, DHX36, CD81, SEMA7A

GO term: positive regulation of cytokine production involved in immune response
Any process that activates or increases the frequency, rate, or extent of cytokine production that contributes to an immune response.
Identifier: GO:0002720
Parent terms: is a positive regulation of cytokine production; is a positive regulation of production of molecular mediator of immune response; is a regulation of cytokine production involved in immune response
Regulates: positively regulates cytokine production involved in immune response
Child terms with annotated genes: positive regulation of T cell cytokine production (12); positive regulation of natural killer cell cytokine production (2); positive regulation of dendritic cell cytokine production (3); positive regulation of myeloid leukocyte cytokine production involved in immune response (9)
